# SIN3B (part 1 of 2)

Organism: Homo sapiens
Source: Harmonizome dataset ChEA Transcription Factor Targets
Set type: transcription factor
Association: target gene-transcription factor associations from low-throughput or high-throughput transcription factor functional studies
Measurement: association by data aggregation

SIN3 transcription regulator family member B.  (NCBI Entrez Gene Database, 23309)

Genes (4020):
A3GALT2, AACS, AAGAB, AAR2, AARS1, AARS2, ABCA3, ABCB10, ABCC10, ABCC12, ABCD4, ABCG1, ABHD11, ABHD12B, ABHD13, ABHD17C, ABHD4, ABHD5, ABI2, ACADSB, ACAP3, ACBD3, ACBD6, ACBD7, ACIN1,
ACKR3, ACKR5, ACO2, ACOX1, ACOX3, ACP4, ACP7, ACR, ACSBG2, ACSF3, ACSL6, ACTA1, ACTB, ACTG1, ACTL6B, ACTR3, ACTR3B, ACTRT3, ACVR2B, ACVRL1, ACYP2, ADAM12, ADAM29, ADAM32, ADAM8,
ADAMTS14, ADAMTS16, ADAMTS4, ADAMTS8, ADAMTSL1, ADAMTSL4, ADAMTSL5, ADAR, ADCK1, ADCK2, ADCYAP1, ADGRA1, ADGRB1, ADGRB2, ADGRD1, ADGRE5, ADGRF1, ADGRG3, ADGRG5, ADGRL1, ADGRL2, ADGRL3, ADH5, ADIPOR1, ADK,
ADM, ADM2, ADO, ADPGK, ADRA2A, ADRA2C, ADSL, AEBP2, AFAP1L1, AFAP1L2, AFF1, AFG1L, AFG2A, AFG3L1P, AGBL3, AGBL4, AGGF1, AGK, AGO4, AGPAT5, AGPS, AGRP, AGTPBP1, AGXT, AHCY,
AHCYL1, AHDC1, AHI1, AHRR, AIPL1, AIRN, AJAP1, AK1, AK7, AK8, AKAIN1, AKAP10, AKAP13, AKAP19, AKIP1, AKIRIN1, AKT1S1, AKTIP, ALB, ALDH3A1, ALDH9A1, ALDOA, ALDOC, ALG3, ALK,
ALKBH7, ALMS1, ALOX12, ALOX5AP, ALPL, ALS2CL, AMBRA1, AMER2, AMER3, AMPD1, AMPD3, ANAPC10, ANAPC11, ANAPC13, ANAPC16, ANAPC2, ANAPC7, ANGEL2, ANGPT4, ANGPTL6, ANGPTL7, ANK1, ANK2, ANK3, ANKAR,
ANKEF1, ANKHD1, ANKLE2, ANKRA2, ANKRD13C, ANKRD24, ANKRD28, ANKRD34A, ANKRD34C, ANKRD35, ANKRD37, ANKRD49, ANKRD53, ANKRD63, ANKS1A, ANKS1B, ANKS3, ANKS6, ANO6, ANXA10, ANXA11, ANXA4, ANXA6, ANXA7, AOC3,
AOPEP, AP1AR, AP1G1, AP1M1, AP1S1, AP2B1, AP2M1, AP2S1, AP3B1, AP3B2, AP3M2, AP3S1, AP4E1, AP4M1, AP5S1, AP5Z1, APEX1, API5, APLP1, APOC2, APOH, APOO, APRT, AQP11, AQP3,
ARAP2, ARAP3, ARB2A, ARC, ARF4, ARF6, ARFGAP1, ARHGAP1, ARHGAP11A, ARHGAP21, ARHGAP24, ARHGAP27, ARHGAP35, ARHGAP39, ARHGAP5, ARHGAP9, ARHGDIA, ARHGEF1, ARHGEF10L, ARHGEF19, ARHGEF26, ARHGEF7, ARID1A, ARID5B, ARIH2,
ARL2, ARL3, ARL4A, ARL4C, ARL8B, ARMC10, ARMC12, ARMC3, ARMC9, ARMH3, ARMH4, ARPC1A, ARPC2, ARPC5L, ARRB1, ARRDC3, ARV1, ASB8, ASCC1, ASCC3, ASCL1, ASCL2, ASCL4, ASF1B, ASGR1,
ASH1L, ASIC1, ASIC2, ASNS, ASPM, ASPNAT, ASPSCR1, ASRGL1, ASTE1, ATAT1, ATF2, ATF4, ATF7IP, ATG2A, ATG4C, ATG4D, ATG7, ATG9B, ATL1, ATL3, ATN1, ATOH1, ATOSB, ATP1A1, ATP23,
ATP2A3, ATP2B2, ATP4A, ATP5F1C, ATP5IF1, ATP5MC3, ATP5MG, ATP6V0C, ATP6V1E2, ATP6V1G1, ATP6V1H, ATP8B1, ATXN1, ATXN2L, AUNIP, AUTS2, AVL9, AZIN2, B3GALNT2, B3GLCT, B3GNT2, B3GNT6, B3GNT7, B3GNT9, B4GALNT2,
B4GALNT4, B9D1, BABAM1, BABAM2, BACE1, BACE2, BAD, BAG3, BAIAP2L1, BANF2, BANP, BAP1, BARHL1, BARX2, BASP1, BAX, BAZ1B, BAZ2A, BBC3, BBOF1, BBS2, BBS4, BBS5, BCAM, BCAN,
BCAP29, BCAS1, BCAS2, BCKDHB, BCKDK, BCL11B, BCL2L11, BCL7C, BCS1L, BDNF, BEGAIN, BEND3, BEST2, BET1, BFAR, BFSP1, BHLHE23, BHLHE40, BICDL1, BICRA, BIK, BIN1, BIRC6, BKGD, BLOC1S1,
BLOC1S2, BLOC1S4, BLTP3B, BMAL1, BMF, BMP7, BMPR1B, BOD1, BOD1L1, BPIFA3, BPIFC, BRAT1, BRCA2, BRD9, BRINP2, BRME1, BRMS1, BRSK1, BRSK2, BSDC1, BSPRY, BST2, BSX, BTAF1, BTBD1,
BTRC, C10orf53, C11orf52, C11orf86, C11orf87, C12orf43, C12orf56, C12orf60, C14orf39, C14orf93, C16orf54, C16orf78, C16orf86, C16orf89, C17orf100, C17orf75, C18orf54, C19orf44, C19orf47, C19orf53, C19orf81, C1D, C1orf174, C1orf35, C1orf54,
C1orf87, C1orf94, C1QA, C1QL2, C1RL, C2CD2L, C2CD3, C2CD4B, C2orf42, C2orf81, C4orf33, C4orf36, C5orf15, C6orf118, C6orf120, C6orf163, C6orf89, C7orf25, C7orf57, C8orf33, C8orf58, C8orf82, C9orf43, C9orf50, CA4,
CABCOCO1, CABP1, CABP7, CACFD1, CACHD1, CACNA1A, CACNA1E, CACNA1H, CACNA1I, CACNA2D4, CACNB3, CACNG1, CACNG2, CACNG3, CACTIN, CACUL1, CADM3, CADPS, CALB1, CALCOCO1, CALM1, CALM2, CALR, CALY, CAMK2N1,
CAMK2N2, CAMKK1, CAMKMT, CAMLG, CAMTA1, CANT1, CAPN10, CAPN11, CAPN7, CAPRIN1, CAPS2, CARF, CARMIL1, CARMIL2, CARNS1, CARS1, CARTPT, CASP6, CASP9, CASS4, CASTOR1, CASZ1, CATSPERD, CATSPERG, CATSPERH,
CATSPERZ, CAVIN1, CBARP, CBLN4, CBR1, CBR4, CBX2, CBX4, CBX5, CBX8, CBY1, CC2D1A, CC2D1B, CCDC112, CCDC124, CCDC126, CCDC13, CCDC134, CCDC137, CCDC141, CCDC150, CCDC158, CCDC167, CCDC174, CCDC180,
CCDC183, CCDC184, CCDC191, CCDC25, CCDC28B, CCDC30, CCDC33, CCDC34, CCDC39, CCDC40, CCDC57, CCDC59, CCDC8, CCDC85A, CCDC86, CCDC87, CCDC88A, CCDC89, CCDC90B, CCDC91, CCER2, CCIN, CCL17, CCL2, CCL26,
CCNB1, CCNC, CCND2, CCNE1, CCNG2, CCNK, CCNL1, CCNL2, CCNO, CCNQP1, CCNT2, CCP110, CCPG1, CCR10, CCR4, CCR7, CCSAP, CCT4, CCT7, CD109, CD2, CD300LF, CD320, CD3G, CD40,
CD53, CD55, CD83, CDC123, CDC16, CDC25A, CDC34, CDC37, CDC42EP1, CDC42SE1, CDC7, CDCA3, CDCA5, CDCA7, CDCA7L, CDCA8, CDH1, CDH10, CDH2, CDH22, CDH3, CDH4, CDH8, CDHR2, CDK1,
CDK10, CDK11B, CDK17, CDK19, CDK20, CDK2AP2, CDK4, CDK5, CDK5R1, CDK5R2, CDK5RAP3, CDKL3, CDKL4, CDKN1A, CDKN2B, CDKN2D, CDS1, CDS2, CDT1, CDX2, CEBPA, CEBPE, CECR2, CELA3A, CELF3,
CELF4, CELF5, CELF6, CELSR2, CELSR3, CENPB, CENPK, CENPN, CENPO, CENPS, CENPV, CENPW, CEP126, CEP135, CEP162, CEP170, CEP19, CEP290, CEP295NL, CEP41, CEP70, CEP78, CEP89, CEP95, CERCAM,
CERS1, CERT1, CFAP126, CFAP144P1, CFAP161, CFAP184, CFAP20DC, CFAP263, CFAP299, CFAP300, CFAP36, CFAP418, CFAP44, CFAP45, CFAP53, CFAP58, CFAP74, CFAP77, CFAP97, CFAP97D1, CFI, CFP, CGA, CGN, CHAF1A,
CHCHD1, CHCHD10, CHCHD3, CHCHD7, CHD8, CHD9, CHGA, CHGB, CHL1, CHMP6, CHMP7, CHN2, CHP1, CHPF2, CHRAC1, CHRD, CHRM1, CHRM2, CHRNA10, CHRNB4, CHST1, CHST2, CHST3, CHSY1, CHUK,
CIAO2A, CIAO2B, CIAO3, CIITA, CILK1, CILP2, CIMAP1C, CIMIP5, CIPC, CIRBP, CIROZ, CISH, CITED2, CIZ1, CKB, CKS2, CLCN7, CLDN3, CLDN4, CLDN5, CLEC16A, CLIC1, CLIP1, CLIP3, CLK2,
CLK3, CLN6, CLPP, CLPTM1L, CLUH, CLVS1, CLXN, CMKLR1, CMTM8, CMTR2, CNEP1R1, CNGA3, CNGA4, CNNM1, CNNM2, CNOT10, CNOT4, CNOT9, CNPY1, CNPY2, CNPY4, CNTNAP4, CNTROB, COA4, COA7,
COBL, COG5, COG8, COL16A1, COL26A1, COL27A1, COL6A5, COL6A6, COL8A1, COLEC12, COMMD4, COMMD7, COMP, COMT, COP1, COPB2, COPE, COPS4, COPS6, COPZ1, COQ4, COQ5, COQ6, COQ8B, CORIN,
COX10, COX11, COX17, COX5B, COX6A1, COX6B2, COX6C, CPD, CPEB2, CPEB3, CPLANE2, CPLX2, CPM, CPN1, CPNE2, CPNE4, CPNE9, CPSF4L, CPT1B, CRB2, CRCP, CREBBP, CRELD2, CRH, CRHR1,
CRHR2, CRIP1, CRIP2, CRK, CRMP1, CRTAC1, CRY1, CRYBA2, CRYBG1, CRYZ, CRYZL1, CSF2RA, CSK, CSNK1A1, CSNK1G1, CSNK1G2, CSNK2A1, CSNK2A2, CSPP1, CSRNP1, CSRP1, CSRP2, CSTF1, CTBP1, CTBP2,
CTC1, CTCF, CTDNEP1, CTDP1, CTDSP1, CTDSP2, CTDSPL, CTIF, CTNNB1, CTNNBL1, CTR9, CTSA, CTSD, CTU2, CTXN2, CUEDC1, CUL4A, CUL7, CUTA, CUX2, CUZD1, CXCL12, CXCL9, CXXC1, CXXC4,
CXXC5, CYB561, CYB561A3, CYB5A, CYB5B, CYB5R2, CYB5R3, CYB5R4, CYLD, CYP24A1, CYP26C1, CYP39A1, CYP46A1, CYP4F2, CYRIA, CYRIB, D2HGDH, DAB1, DAB2IP, DACT3, DAG1, DAND5, DAO, DAP, DARS1,
DAW1, DAXX, DBF4, DBH, DBNL, DBR1, DBT, DBX2, DCAF1, DCAF13, DCAF17, DCHS1, DCLK2, DCLRE1C, DCP1A, DCP1B, DCSTAMP, DCTN2, DCTN4, DCUN1D5, DCXR, DDIT3, DDIT4, DDN, DDO,
DDOST, DDR1, DDT, DDX27, DDX31, DDX39A, DDX39B, DDX50, DDX51, DDX55, DDX6, DECR2, DEDD2, DELE1, DENND2B, DENND2C, DENND3, DENND6A, DERL1, DERL2, DERL3, DEUP1, DFFA, DGAT2, DGKG,
DGKH, DGKZ, DGLUCY, DHCR24, DHDDS, DHPS, DHRS13, DHRS7B, DHTKD1, DHX16, DHX30, DHX33, DHX35, DHX37, DHX40, DIAPH3, DIMT1, DIO3, DIPK2A, DIS3L2, DISP2, DISP3, DLEC1, DLG2, DLG4,
DLGAP1, DLGAP2, DLGAP3, DLGAP4, DLL1, DLL3, DLX1, DLX2, DLX5, DMAC2, DMRT1, DMRT3, DMRTA2, DMWD, DNAAF10, DNAAF11, DNAAF19, DNAAF4, DNAAF5, DNAAF6, DNAH10, DNAH2, DNAI1, DNAI2, DNAJA2,
DNAJA3, DNAJB11, DNAJB12, DNAJB13, DNAJB4, DNAJB5, DNAJB9, DNAJC10, DNAJC18, DNAJC22, DNAJC24, DNAJC25, DNAJC27, DNAJC30, DNAJC6, DNAL1, DNASE1L3, DNASE2, DNMT3A, DNMT3B, DNTT, DNTTIP1, DOCK8, DOCK9, DOHH,
DORIP1, DOT1L, DPCD, DPH2, DPH3, DPH6, DPP6, DPP7, DPPA3, DPY19L2, DPY30, DPYD, DPYSL4, DPYSL5, DRAXIN, DRC10, DRC2, DRC3, DRC4, DRC5, DRD1, DRD2, DRD3, DRGX, DSCC1,
DSP, DST, DTNBP1, DTWD1, DTX1, DUS1L, DUS2, DUSP1, DUSP12, DUSP18, DUSP28, DUSP5, DUSP7, DVL2, DXO, DYDC1, DYNC1I2, DYNC1LI1, DYNC2I2, DYNC2LI1, DYNLL1, DYNLL2, DYNLRB2, DYNLT2B, DYNLT4,
DYRK1A, DYRK1B, DYRK2, DYTN, E2F1, E2F2, E2F7, E2F8, EAF1, EAPP, EBF2, EBNA1BP2, ECSIT, EDN1, EDRF1, EED, EEF1A1, EEF1A2, EEF1AKMT3, EEF1B2, EEF1E1, EEF2K, EEF2KMT, EFCAB11, EFCAB6,
EFCAB7, EFCC1, EFHC1, EFL1, EFNA2, EFNA3, EFNA4, EFNB3, EFR3B, EGLN2, EGLN3, EGR3, EGR4, EHD1, EHMT1, EI24, EID2, EIF1, EIF2AK3, EIF2AK4, EIF2B2, EIF2B5, EIF2S1, EIF3B, EIF3D,
EIF3M, EIF4A3, EIF4ENIF1, EIF5A, EIF5A2, EIPR1, ELAVL1, ELAVL2, ELF2, ELFN1, ELK3, ELMO3, ELOVL6, EMC7, EML1, EMX1, EN2, ENAH, ENDOV, ENO1, ENO4, ENOX1, ENPP3, ENPP7, ENTPD4,
ENTPD7, ENTREP2, ENTREP3, ENY2, EOMES, EPB41L4A, EPG5, EPHA10, EPHA2, EPHA3, EPHA6, EPHA8, EPHB1, EPOP, EPRS1, EPSTI1, ERC2, ERCC2, ERCC6L2, ERF, ERGIC3, ERI3, ERICH4, ERLIN2, ERV3-1,
ESF1, ESM1, ESPN, ESRP2, ESRRB, ESYT2, ETFBKMT, ETFRF1, ETNK1, EVA1B, EVC2, EXD1, EXO1, EXOC3L1, EXOC4, EXOC6B, EXOC7, EXOSC4, EXOSC5, EXOSC7, EXOSC9, EXPH5, EXTL3, EYA2, EZR,
F12, FA2H, FAAP20, FABP3, FADD, FADS1, FADS6, FAF1, FAHD2A, FAM107A, FAM110A, FAM114A2, FAM120B, FAM131A, FAM149B1, FAM161A, FAM174A, FAM174C, FAM181B, FAM193B, FAM199X, FAM204A, FAM219A, FAM32A, FAM43A,
FAM53A, FAM76A, FAM78B, FANCD2, FANCI, FANCL, FANK1, FARS2, FARSA, FASTKD2, FAT1, FAU, FBLIM1, FBLL1, FBLN2, FBRSL1, FBXL14, FBXL15, FBXL16, FBXL17, FBXL18, FBXL22, FBXO15, FBXO16, FBXO2,
FBXO22, FBXO33, FBXO36, FBXO42, FBXO7, FBXO8, FBXW10, FBXW11, FBXW2, FBXW5, FBXW7, FCGR1A, FCGRT, FEM1B, FERRY3, FES, FEZF1, FEZF2, FFAR4, FGD2, FGF1, FGF11, FGF14, FGF17, FGF4,
FGF5, FGF8, FGF9, FGFR2, FGFR3, FGG, FICD, FIG4, FILIP1, FIP1L1, FIS1, FITM2, FKBP14, FKBP8, FKBPL, FLJ22184, FLNB, FLVCR2, FMN1, FMNL1, FMNL2, FMO1, FNBP1L, FNDC1, FNDC11,
FNDC3A, FNDC4, FOS, FOSB, FOSL1, FOXA2, FOXB1, FOXB2, FOXD1, FOXD2, FOXE1, FOXF1, FOXF2, FOXK1, FOXN2, FOXO1, FOXO4, FOXP4, FOXRED1, FRAT2, FRG1, FRMD8, FRRS1, FRS3, FSCN1,
FSTL5, FTO, FUBP3, FUCA2, FUS, FUT8, FUZ, FXR1, FZD1, FZD10, FZD7, FZD8, FZR1, G2E3, GAA, GABARAP, GABARAPL2, GABPA, GABRB3, GABRD, GAD1, GAD2, GADD45G, GADD45GIP1, GAK,
GAL3ST1, GAL3ST3, GALE, GALK2, GALM, GALNT10, GALNT16, GALNT2, GALNT9, GALNTL6, GALR1, GALR2, GAN, GAPDH, GAPDHS, GAPT, GARNL3, GARS1, GAS2L1, GAS5, GATA2, GATA4, GATA6, GATB, GBA1,
GBF1, GBX2, GCAT, GCC2, GCHFR, GCK, GCNT2, GCSH, GDAP1, GDAP1L1, GDF15, GDF5, GDF6, GDI1, GDPD2, GDPGP1, GEMIN6, GEMIN8, GET1, GFOD2, GGA2, GHSR, GID4, GIMAP5, GINS3,
GIPC1, GIPC2, GJA10, GJB5, GJD3, GJE1, GK5, GLE1, GLG1, GLI2, GLI3, GLO1, GLP1R, GLRA1, GLRA3, GLS, GLT8D1, GLTP, GMFG, GMIP, GNA11, GNAI2, GNAO1, GNAT2, GNAZ,
GNB5, GNE, GNG7, GNL1, GNL2, GNS, GOLGA2, GOLGA5, GOLGA7B, GOLGA8A, GOLGB1, GOLM2, GORASP2, GOT1, GOT1L1, GOT2, GPA33, GPAM, GPANK1, GPATCH2, GPATCH2L, GPATCH3, GPATCH4, GPC6, GPD1L,
GPKOW, GPR107, GPR139, GPR150, GPR158, GPR176, GPR180, GPR26, GPR37L1, GPR6, GPR84, GPS2, GPSM1, GPSM3, GPX1, GRAMD1A, GRAMD4, GRB10, GRIK3, GRIK5, GRIN2A, GRIN2D, GRIP1, GRK2, GRK4,
GRM3, GRN, GRXCR2, GSDMD, GSE1, GSG1, GSKIP, GSTA4, GSTM4, GSTO1, GSTT2, GSX1, GSX2, GTF2A2, GTF2B, GTF2E1, GTF2E2, GTF2F1, GTF2H1, GTF2H3, GTF2H4, GTF2H5, GTF3C2, GTF3C5, GTF3C6,
GTPBP2, GTPBP3, GTPBP6, GTSF1L, GUCA2B, GUCY1A2, GUCY2D, GUF1, GXYLT2, GYG1, GZF1, H1-0, H1-10, H1-2, H1-3, H1-4, H2AB1, H2BC9, H2BP2, H3-5, H3C1, H3C2, H4C14, H4C2, H4C3,
H4C4, H4C6, H6PD, HABP4, HACD2, HACL2, HADHA, HAGH, HAND2, HAPLN2, HAPLN4, HAPSTR1, HAS3, HASPIN, HAUS2, HCFC1R1, HCN1, HCN4, HCRT, HCRTR1, HDAC11, HDAC2, HDAC3, HDGF, HDGFL2,
HDHD3, HDHD5, HDIP1, HEATR1, HEATR3, HEATR5A, HELQ, HEMGN, HERC1, HERPUD1, HES2, HES3, HEXA, HEXD, HEY2, HFM1, HGS, HHAT, HIF1AN, HIGD1A, HIKESHI, HINT2, HINT3, HIRA, HIVEP2,
HIVEP3, HLA-A, HLA-E, HLF, HM13, HMGB2, HMGB4, HMGN1, HMGN2, HMOX1, HMOX2, HMX2, HMX3, HNF4A, HNRNPAB, HNRNPD, HNRNPF, HNRNPM, HOOK2, HOPX, HOXA1, HOXA3, HOXA5, HOXA6, HOXA7,
HOXB13, HOXB2, HOXB3, HOXB4, HOXB8, HOXC10, HOXC12, HOXC13, HOXC9, HOXD1, HOXD10, HOXD11, HOXD13, HOXD3, HOXD8, HP1BP3, HPCA, HPCAL4, HPF1, HPS4, HPS6, HPSE2, HPX, HRH2, HRH3,
HRK, HS3ST2, HS3ST3B1, HS3ST6, HS6ST1, HSBP1, HSD11B2, HSF1, HSF4, HSP90AA1, HSPA1L, HSPA5, HSPA9, HSPB8, HSPBAP1, HSPE1, HSPG2, HTR3A, HTR5A, HTR7, HUNK, HUS1B, HYDIN, IBA57, ICAM1,
ICMT, ID1, ID2, ID4, IDE, IER2, IER3IP1, IER5, IFI27L1, IFITM2, IFNAR2, IFNL2, IFT122, IFT20, IFT22, IFT27, IFT38, IFT43, IFT52, IFT54, IFT56, IFT57, IFT70A, IFT70B, IFT74,
IFT88, IGDCC3, IGF1R, IGFALS, IGFBP2, IGFBP5, IGFBP7, IGLL1, IGLON5, IGSF10, IGSF11, IGSF21, IGSF5, IGSF9, IHH, IL11, IL17B, IL1R2, IL25, IL40, IL5, ILDR2, ILF3, IMMT, IMP3,
IMPACT, INA, ING2, ING5, INHBB, INIP, INSIG1, INSIG2, INSL3, INSM1, INSM2, INSR, INSYN2A, INSYN2B, INTS13, INTS9, INTU, INVS, IPMK, IPO5, IQCF3, IQCK, IQGAP1, IQSEC3, IRAK1BP1,
IRAK3, IREB2, IRF2BPL, IRGQ, IRX2, IRX3, IRX5, IRX6, ISCU, ISL2, ISLR2, ISOC2, ITFG1, ITGA6, ITGAM, ITGB2, ITGB7, ITGB8, ITGBL1, ITPKA, ITPKB, ITPR1, ITPRIPL2, ITSN1, JADE2,
JAG2, JAK2, JAK3, JAKMIP1, JAM3, JMJD4, JMJD6, JMJD8, JOSD2, JPH3, JRK, JSRP1, JTB, JUNB, JUND, KANSL3, KAT14, KAT5, KAT8, KATNA1, KATNAL1, KATNIP, KAZN, KBTBD4, KCNA3,
KCNA6, KCNAB2, KCNC1, KCNC3, KCND3, KCNH2, KCNH3, KCNH6, KCNH7, KCNIP1, KCNIP2, KCNJ1, KCNJ15, KCNJ2, KCNJ6, KCNK12, KCNK6, KCNK9, KCNS2, KCNT1, KCTD1, KCTD13, KCTD15, KCTD5, KCTD9,
KDELR3, KDM4A, KDM4C, KDM5A, KDM5B, KDM8, KGD4, KHDC3L, KHDRBS1, KHNYN, KIAA0232, KIAA0319, KIAA0513, KIAA0753, KIAA0825, KIAA1549L, KIAA2013, KICS2, KIF11, KIF13A, KIF14, KIF15, KIF17, KIF1B, KIF20A,
KIF20B, KIF22, KIF26A, KIF2C, KIF3A, KIF3B, KIF5A, KIF5B, KIF6, KIF9, KIFC3, KIZ, KLB, KLC1, KLC2, KLF12, KLF13, KLF15, KLF16, KLF2, KLF3, KLF4, KLF7, KLHDC2, KLHDC4,
KLHDC7A, KLHDC8A, KLHL10, KLHL2, KLHL26, KLHL29, KLHL31, KLHL32, KLHL5, KLHL7, KMT2E, KMT5B, KPNB1, KPTN, KRABD3, KRAS, KRIT1, KRT14, KRT18, KRT86, KRTAP10-7, KSR2, KY, KYNU, L1CAM,
LAMB1, LAMC2, LAMP1, LAMTOR1, LANCL2, LAPTM4A, LARGE1, LARP6, LASP1, LBX1, LCLAT1, LCP2, LCTL, LDAH, LDHAL6B, LDLR, LDLRAP1, LEF1, LEFTY2, LEKR1, LEMD1, LEMD2, LENEP, LENG8, LETM2,
LETMD1, LFNG, LGALS3, LGR5, LHCGR, LHFPL4, LHFPL5, LHFPL7, LHPP, LHX2, LHX3, LHX5, LHX6, LIAS, LIAT1, LIFR, LIN28A, LINGO1, LINGO3, LINS1, LIPC, LIPT1, LIPT2, LMAN1L, LMLN,
LMNA, LMNB1, LMNB2, LMO1, LMO4, LMTK3, LMX1B, LOC100652824, LOC101928991, LOC152586, LOC728637, LONP2, LOXHD1, LOXL1, LOXL4, LPIN1, LPIN2, LPXN, LRFN2, LRG1, LRGUK, LRIF1, LRIG1, LRIT2, LRP11,
LRP3, LRP4, LRRC10B, LRRC14, LRRC20, LRRC25, LRRC27, LRRC38, LRRC40, LRRC47, LRRC4B, LRRC4C, LRRC56, LRRC61, LRRC74A, LRRC8A, LRRC9, LRRFIP2, LRRIQ1, LRRIQ4, LRRN2, LRSAM1, LRTM2, LRTOMT, LSM1,
LSM10, LSM2, LSM4, LSM5, LSS, LUC7L, LYAR, LYPD5, LYSMD1, LYSMD3, LYVE1, LZTFL1, LZTS1, LZTS2, MAB21L3, MAB21L4, MACF1, MACROD2, MACROH2A1, MAD1L1, MAD2L1BP, MAD2L2, MAFB, MAFF, MAFK,
MAGOH, MAJIN, MAK16, MALT1, MAN2A2, MAN2B1, MAN2B2, MAN2C1, MANBA, MANEAL, MANF, MAP10, MAP1A, MAP1B, MAP1LC3B, MAP1S, MAP2K1, MAP2K5, MAP2K6, MAP3K1, MAP3K11, MAP3K14, MAP3K7, MAP3K9, MAP4K3,
MAP4K4, MAP6, MAP7D1, MAP9, MAPK1, MAPK15, MAPK1IP1L, MAPK8, MAPK8IP1, MAPK8IP2, MAPKAPK3, MAPKAPK5, MAPKBP1, MAPRE2, MAPRE3, MARK3, MAST1, MAST3, MATCAP2, MATN1, MAU2, MAX, MB, MBD3L1, MBD4,
MBIP, MBLAC2, MBNL2, MBOAT2, MBTD1, MC3R, MCEE, MCF2L, MCL1, MCOLN1, MCRIP2, MCRS1, MCTS2, MCUR1, MDFI, MDGA1, MDM2, MDN1, MEA1, MEAK7, MECR, MED1, MED10, MED13L, MED20

Link: http://www.ncbi.nlm.nih.gov/gene/23309
